# cell cycle progression in anaphase: abnormal

Organism: Saccharomyces cerevisiae S288C
Source: Saccharomyces Genome Database phenotype annotations

Progression of cells through anaphase during M phase of the mitotic cell cycle.

Genes whose perturbation gives this phenotype (2):
- NDC80 (kinetochore-associated Ndc80 complex subunit NDC80): conditional, classical genetics, elevated temperature (36°C), poles separate but somewhat dispersed DNA remains at one pole, resulting in the accumulation of larg PMID:9585415
- YPI1 (type 1 protein phosphatase-activating protein YPI1): repressible, classical genetics PMID:17142459
